5'-3' DNA exonuclease activity
Nakaseomyces glabratus CBS 138, Gene Ontology annotations

Catalysis of the sequential cleavage of mononucleotides from a free 5' terminus of a DNA molecule.

Identifier: GO:0035312
Synonyms: 5'-3' exodeoxyribonuclease activity
Parent terms: is a 5'-3' exonuclease activity; is a DNA exonuclease activity, producing 5'-phosphomonoesters
Child terms with annotated genes: single-stranded DNA 5'-3' DNA exonuclease activity (2); double-stranded DNA 5'-3' DNA exonuclease activity (1)
Aspect: molecular function
Evidence codes: IEA electronic annotation

Genes annotated directly (1):
- CAGL0K11506g: enables, IEA

Further genes annotated to more specific terms (1):
CAGL0M05577g
